# pronephric proximal convoluted tubule

Organism: Danio rerio
Source: Alliance of Genome Resources curated wild-type expression
Aspect: zebrafish anatomy

Most anterior portion of the pronephric duct (or tubule as described by Wingert et al, 2007).

Genes expressed here (41):
- aqp8b (aquaporin 8b): (Larval:Day 4, RNA in situ) PMID:27264560; (Larval:Protruding-mouth, RNA in situ) PMID:27264560; 3 more
- ar (androgen receptor): (Pharyngula:Prim-5, RNA in situ) PMID:18816841
- ca2 (carbonic anhydrase 2): (Hatching:Long-pec, RNA in situ) PMID:26726070
- cdh17 (cadherin 17, LI cadherin (liver-intestine)): (Hatching:Long-pec, RNA in situ) PMID:37952044; (Hatching:Long-pec, RNA in situ) PMID:17953490; 2 more
- cimap1b (ciliary microtubule associated protein 1B): (Segmentation:26+ somites, RNA in situ) PMID:26827902
- clcn2b (chloride voltage-gated channel 2b): (Pharyngula:Prim-5, RNA in situ) PMID:25236920
- elovl5 (ELOVL fatty acid elongase 5): (Hatching:Long-pec, RNA in situ) PMID:20138842; (Larval:Protruding-mouth, RNA in situ) PMID:20138842
- etv5a (ETS variant transcription factor 5a): (Segmentation:26+ somites, RNA in situ) PMID:26827902
- gnav1 (guanine nucleotide binding protein (G protein) alpha v1): (Larval:Day 5, RNA in situ) PMID:38727814; (Larval:Protruding-mouth, RNA in situ) PMID:38727814
- hnf1ba (HNF1 homeobox Ba): (Pharyngula:Prim-5, RNA in situ) PMID:31160420
- hnf4a (hepatocyte nuclear factor 4, alpha): (Segmentation:26+ somites, RNA in situ) PMID:21761484
- iqgap2 (IQ motif containing GTPase activating protein 2): (Pharyngula:Prim-25, RNA in situ) PMID:26286209; (Hatching:Long-pec, RNA in situ) PMID:26286209
- isl1a (ISL LIM homeobox 1a): (Hatching:Long-pec, RNA in situ) PMID:28176844
- kl (klotho): (Larval:Day 5, RNA in situ) PMID:22885518
- lrp2a (low density lipoprotein receptor-related protein 2a): (Pharyngula:Prim-5, RNA in situ) PMID:23160512; (Larval:Protruding-mouth, immunohistochemistry) PMID:35616009
- mafa (MAF bZIP transcription factor a): (Hatching:Long-pec, RNA in situ) PMID:30719032; (Pharyngula:Prim-5, RNA in situ) PMID:30719032
- mafba (MAF bZIP transcription factor Ba): (Hatching:Long-pec, RNA in situ) PMID:17953490
- nherf1a (NHERF family PDZ scaffold protein 1a): (Pharyngula:Prim-5, RNA in situ) PMID:17953490; (Hatching:Long-pec, RNA in situ) PMID:17953490
- npr3 (natriuretic peptide receptor 3): (Segmentation:14-19 somites, RNA in situ) PMID:30018004; (Hatching:Long-pec, RNA in situ) PMID:30018004
- pacsin2 (protein kinase C and casein kinase substrate in neurons 2): (Larval:Protruding-mouth, immunohistochemistry) PMID:35616009
- pax2a (paired box 2a): (Pharyngula:Prim-5, RNA in situ) PMID:17953490; (Pharyngula:Prim-5, RNA in situ) PMID:19301393; 2 more
- pdzk1 (PDZ domain containing 1): (Hatching:Long-pec, RNA in situ) PMID:17953490; (Pharyngula:Prim-5, RNA in situ) PMID:17953490
- prkcba (protein kinase C, beta a): (Larval:Day 5, RNA in situ) PMID:29341136
- prr7 (proline rich 7 (synaptic)): (Larval:Protruding-mouth, RNA in situ) PMID:29038508; (Pharyngula:Prim-5, RNA in situ) PMID:29038508
- sim1a (SIM bHLH transcription factor 1a): (Segmentation:14-19 somites, RNA in situ) PMID:25542995; (Segmentation:20-25 somites, RNA in situ) PMID:25542995; 1 more
- slc20a1a (solute carrier family 20 member 1a): (Larval:Day 4, RNA in situ) PMID:17953490; (Hatching:Long-pec, RNA in situ) PMID:22479191; 30 more
- slc26a1 (solute carrier family 26 member 1): (Pharyngula:Prim-5, RNA in situ) PMID:18816841
- slc26a2 (solute carrier family 26 member 2): (Pharyngula:Prim-5, RNA in situ) PMID:17953490; (Hatching:Long-pec, RNA in situ) PMID:17953490
- slc2a1a (solute carrier family 2 member 1a): (Pharyngula:Prim-5, RNA in situ) PMID:31188030
- slc2a2 (solute carrier family 2 member 2): (Hatching:Long-pec, RNA in situ) PMID:31188030; (Larval:Protruding-mouth, RNA in situ) PMID:31188030; 1 more
- slc39a14 (solute carrier family 39 member 14): (Hatching:Long-pec, RNA in situ) PMID:27231142; (Larval:Day 5, RNA in situ) PMID:27231142; 2 more
- slc3a1 (solute carrier family 3 member 1): (Larval:Protruding-mouth, RNA in situ) PMID:34338990; (Pharyngula:Prim-5, RNA in situ) PMID:34338990; 1 more
- slc4a2a (solute carrier family 4 member 2a): (Pharyngula:Prim-5, RNA in situ) PMID:18787069; (Pharyngula:Prim-5, RNA in situ) PMID:17953490; 4 more
- slc4a4a (solute carrier family 4 member 4a): (Segmentation:26+ somites, RNA in situ) PMID:21761484; (Hatching:Long-pec, RNA in situ) PMID:22976307; 8 more
- slc5a1 (solute carrier family 5 member 1): (Pharyngula:Prim-5, RNA in situ) PMID:17953490; (Hatching:Long-pec, RNA in situ) PMID:17953490
- slc5a2 (solute carrier family 5 member 2): (Larval:Protruding-mouth, RNA in situ) PMID:31188030; (Larval:Day 4, RNA in situ) PMID:31188030
- slc5a9 (solute carrier family 5 member 9): (Hatching:Long-pec, RNA in situ) PMID:31188030; (Larval:Protruding-mouth, RNA in situ) PMID:31188030; 2 more
- slc7a9 (solute carrier family 7 member 9): (Larval:Protruding-mouth, RNA in situ) PMID:34338990; (Pharyngula:Prim-5, RNA in situ) PMID:34338990; 1 more
- st3gal7 (ST3 beta-galactoside alpha-2,3-sialyltransferase 7): (Pharyngula:Prim-25, RNA in situ) PMID:25534026
- tfeb (transcription factor EB): (Larval:Protruding-mouth, RNA in situ) PMID:21932325
- trpm7 (transient receptor potential cation channel, subfamily M, member 7): (Larval:Day 5, RNA in situ) PMID:23908157

Identifier: ZFA:0001620
Synonyms: PCT
Parent terms: is a anatomical entity; is a duct; part of pronephric duct
